# Lapatinib

Organism: Homo sapiens
Source: DSigDB
Evidence: kinase inhibitor profiling, LINCS panel

Targets (7):
- ERBB2 (erb-b2 receptor tyrosine kinase 2): 0.0% of control activity at 10uM
- MAP2K5 (mitogen-activated protein kinase kinase 5): 12.0% of control activity at 10uM
- RIPK2 (receptor interacting serine/threonine kinase 2): 6.1% of control activity at 10uM
- RAF1 (Raf-1 proto-oncogene, serine/threonine kinase): 0.0% of control activity at 10uM
- ERBB4 (erb-b2 receptor tyrosine kinase 4): 0.2% of control activity at 10uM
- STK10 (serine/threonine kinase 10): 1.4% of control activity at 10uM
- EGFR (epidermal growth factor receptor): 0.5% of control activity at 10uM; 0.0% of control activity at 10uM; 0.1% of control activity at 10uM; 0.8% of control activity at 10uM
